GO term: ribonuclease P activity
Species: Canis lupus familiaris
Database: Gene Ontology annotations
Description: Catalysis of the endonucleolytic cleavage of RNA, removing 5' extra nucleotides from tRNA precursor.
Identifier: GO:0004526
Synonyms: RNase P; tRNA 5' leader endonuclease activity
Parent terms: is a tRNA-specific ribonuclease activity; is a RNA endonuclease activity producing 5'-phosphomonoesters, hydrolytic mechanism
Aspect: molecular function
Evidence codes: IBA biological aspect of ancestor; IEA electronic annotation

Genes annotated directly (8):
- POP5 (POP5 homolog, ribonuclease P/MRP subunit): contributes to, IEA | enables, IEA
- RPP38 (ribonuclease P/MRP subunit p38): contributes to, IBA; IEA | enables, IEA
- PRORP (protein only RNase P catalytic subunit): enables, IEA; IBA
- POP1 (POP1 homolog, ribonuclease P/MRP subunit): contributes to, IBA; IEA
- RPP30 (ribonuclease P/MRP subunit p30): contributes to, IEA
- RPP25 (ribonuclease P and MRP subunit p25): contributes to, IEA
- RPP40 (ribonuclease P/MRP subunit p40): contributes to, IBA; IEA | enables, IEA
- POP7 (POP7 homolog, ribonuclease P/MRP subunit): contributes to, IEA

Genes annotated directly: enables, IEA (6):
Canis lupus familiaris (dog) Nuclear RNase P (ENSCAFG00000027680.3, ENSCAFG00030012940.1, ENSCAFG00040020451.1, ENSCAFG00845026457.1), Canis lupus familiaris (dog) Nuclear RNase P (ENSCAFG00000027967.2, ENSCAFG00845008932.1), Canis lupus familiaris (dog) Nuclear RNase P (ENSCAFG00000028119.2, ENSCAFG00030001406.1, ENSCAFG00040000415.1, ENSCAFG00845018452.1), Canis lupus familiaris (dog) Nuclear RNase P (ENSCAFG00000047221.2, ENSCAFG00030006601.1, ENSCAFG00040020513.1, ENSCAFG00845009468.1), Canis lupus familiaris (dog) Nuclear RNase P (ENSCAFG00000051571.1, ENSCAFG00030008943.1, ENSCAFG00040008957.1, ENSCAFG00845021682.1), RPPH1

Complexes and other annotated entities (3):
- familiaris (dog) Nuclear RNase P (ENSCAFG00030011888.1): enables, IEA
- familiaris (dog) Nuclear RNase P (ENSCAFG00040008817.1): enables, IEA
- familiaris (dog) RNase P RNA: enables, IEA
